Organism: Homo sapiens
Source: Orphanet rare diseases and associated genes

Associated genes (1):
- EARS2 (glutamyl-tRNA synthetase 2, mitochondrial): disease-causing germline mutation(s), PMID:22492562 PMID:24501781

Disease: Leukoencephalopathy-thalamus and brainstem anomalies-high lactate syndrome
A rare, genetic neurological disorder defined by early-onset of neurologic symptoms, biphasic clinical course, unique MRI features (incl. extensive, symmetrical, deep white matter abnormalities), and increased lactate in body fluids. The severe form is characterized by delayed psychomotor development, seizures, early-onset hypotonia, and persistently increased lactate levels. The mild form usually presents with irritability, psychomotor regression after six months of age, and temporary high lactate levels, with overall clinical improvement from the second year onward.
Identifier: ORPHA:314051
Parent terms: is a Mitochondrial disorder due to a defect in mitochondrial protein synthesis; is a Leukodystrophy; is a Neurometabolic disease
